Gene list: Childhood Neuroblastoma
Species: Homo sapiens
Database: Harmonizome dataset DisGeNET Gene-Disease Associations
Link: https://www.disgenet.org/browser/0/1/0/C4086165
Set type: disease
Association: gene-disease associations curated from genetic association studies
Measurement: genetic association by data aggregation from genome-wide association and other genetic association studies

Genes (2234):
BIRC7, GDF1, TGFBR1, CHGB, FABP7, PTPRF, NCS1, NELL1, RDM1, CDA, BIRC5, FST, PKNOX1, OXTR, EDIL3, IGFBP5, PADI4, PROX1, PPARD, GRIA2, RBPJ, RPSA, FOXR1, TNFSF9, RIOX2,
ICAM1, LIN28A, CDH13, KCNJ2, GRPR, WSB1, ELF4, CFL1, RUNX3, LZIC, H4C5, TXN, CALCA, HMGA1, CD47, FHL2, P2RX5, TNFRSF10B, GPM6A, MTR, ADCY2, GLS, HOXB4, SPR, ANK2,
CNR1, ADM, MAOB, EVI5, PAEP, HPGDS, PEBP1, ARFGEF2, TBX5, C1orf52, NLN, CHL1, NRDC, ISL1, HSPA5, MCAM, SLCO6A1, DHRS3, ERAL1, CALR, DLL1, CTSB, LOC102724023, PRKAA2, PRB2,
B4GALNT1, XPO5, FGF1, SCN7A, PML, CTSL, NEUROG1, PLEKHG5, CAMKMT, NLK, AR, PRKCE, STAG2, SELE, FOXP1, HFE, VTN, CCDC174, CEACAM5, NLGN3, PAWR, ATRX, TREX1, DVL1, CDCA5,
NPRL3, PTPRA, RAE1, SDC1, MAPK10, ERBB3, GART, MSR1, CEBPZ, SART1, MAPK7, SLC1A1, SBNO2, CDK9, HAS3, SDHD, EPO, MARCKS, SEMA3A, SMAD2, IGF2, ATG7, KCNJ3, WNK1, ASAH2,
NT5E, GMCL1, RBL2, E2F2, DCTN4, DDC, CD4, CALM3, P2RY4, HIPK2, CAMK2B, THY1, SDHB, NR4A2, CDCA2, HNRNPDL, NEUROD1, SCO2, SIRT1, PPP1R2C, ZNF281, GSTK1, GCA, MCPH1, HDAC5,
PGK1, SLC12A9, KDR, APOC1, PA2G4, LDHA, SMO, CD68, RBM14, MRE11, EDC3, CLTC, MYO10, SLC8A3, FAIM2, SNAP23, EDNRB, TOP1, CD80, H4C4, CHGA, MPHOSPH6, POSTN, S100A6, NAP1L1,
DDT, NEU4, PRNP, ARID1A, NLRP3, BRCA1, FLI1, COMMD1, TFPI2, FGFR1, SMUG1, DFFA, TXNDC5, KCNJ5, NME3, TPD52, C5, DHX58, AGRP, GDPD5, RAB7B, SET, ALX3, PMAIP1, TSACC,
GCHFR, ADGRB1, RAG1, FGFR4, SOD3, ECE2, CCT4, CHEK1, GAREM2, NUBP1, PCDH7, NOTCH2, CALCR, BCL2L2, FXN, FKBP4, THBS2, ISG15, NR1I2, PER3, KLRK1, NR2E1, NME1, SEC14L2, DPYSL2,
EXOSC6, SIRT5, MTDH, SLC11A1, ARRB2, TSPAN5, IFNA13, CACNA1C, DIO3, PDCD1, F2R, DIABLO, SBNO1, NOA1, HOXD1, TWIST1, MTHFS, SPG7, CRLF1, HES4, SOX6, NOX4, ABCC4, BAX, ARHGEF7,
FH, VDAC1, PNMT, ATAT1, HNRNPK, NR4A3, CASP10, PIK3CB, MED25, NECTIN1, DNASE1, PRDX1, FGF2, GCG, RRM2B, UNC45A, PPP5C, ODC1, MYCN, MMRN1, GAD1, ACTB, TGFB2, RXRA, CNR2,
SLC25A1, CUL7, PEA15, MMP9, SNW1, HGF, SGSM3, CYLD, SMS, TP73, NME1-NME2, BMI1, SPART, RUNX2, TYR, NPY, NLRP1, RET, ARMC12, KNG1, SLC31A1, DPP6, PRUNE1, LTA, SUGCT,
NF1, LIMK2, NOS2, SPP1, NFKB1, NTRK2, DLGAP5, ALDH1A2, STAT5A, UCP2, GAS1, CAMSAP2, CAST, EIF2AK3, PES1, SENP1, ELAVL4, SUB1, ABCA1, MTHFR, CTBP2, TRPM7, GOLPH3, ATM, CAMK4,
PSENEN, HTR7, EMP3, CDKN2B, TRPC3, HOXD9, ROS1, CTAG1B, EGR2, PLK1, GRM5, PYCARD, CIITA, RASSF10, NME4, MATK, RGS2, TLR9, CA1, SCGB3A1, ARR3, OSM, NFYB, OPTN, ITLN1,
ACO1, TXNRD1, TH, OAZ1, P2RY1, CCK, IFNAR2, BTG2, CHAF1A, SNAI2, CPD, COPS4, LILRB1, SFPQ, UCK1, GREM1, LBR, ABCC3, PAG1, NRG1, DEAF1, ABCB1, ATP13A2, ITGA2B, SIRPA,
C1QBP, MCL1, S100A4, BCL2L11, PTGDR, INCENP, EPHB6, SYNJ1, GUSB, EFS, TNFRSF25, MGAT2, MANF, NRF1, PAH, WDTC1, HOXD8, CTCF, KANK2, NTS, ITGA3, BEX3, ZKSCAN7, FYN, SRSF1,
BCHE, UBE3A, YARS1, GHRH, RNF8, RPS6KA3, QPRT, MYO5A, GTF2H1, PTPN1, KDM1A, NRP1, BIRC6, DICER1, APH1A, PTEN, PLAT, IL7R, SERPINE1, DGCR2, CAMKK2, CASR, SNRPN, CREBBP, RNF11,
MMP20, MAFK, CCNB1, TIAM1, CD14, PSMG1, FCGR3B, OTUD4, MZF1, UCHL1, PIK3CA, CRHR1, AGT, TOP2B, NRP2, HHIP, LIN28B, AURKB, DDX4, RASL11B, KDM2B, TUBB4A, GFRA3, NF2, PTGER2,
HPR, TAS2R13, H4C16, AGO2, PDPN, PACC1, UBE4A, BAG2, CD40, ADK, GSTM1, DEPP1, ERCC1, SCAPER, WASF3, COL11A2, NAA50, POLDIP2, WWTR1, MAPKAP1, NCAM1, DOCK4, UBE2C, LOXL3, CD99,
SREBF1, CCAR2, HSPB6, INTS6, AIMP2, ANG, PGF, TMOD1, MRC1, IFIT2, CD24, TCF4, BTRC, REL, VCX3A, ADAM10, CBS, EEF1E1, HRAS, RTEL1, EPCAM, CTNNB1, IRF1, KLRC4-KLRK1, LRRK2,
ACAT1, GLUD2, TNFRSF10C, PTPRT, AAAS, FLT1, ALPP, IMMT, LRRC4, HOXB6, TGFBR3, RCBTB2, DUSP5, GPX1, SSTR2, SLC2A3, LRP8, SLC25A21, KCNIP3, SSBP1, RGS14, PTPN6, B3GNT3, ATP2B4, CYP3A5,
ANXA1, SAA2, ESR1, CCNE1, FCGR2A, GDF5, ATXN3, ASIC3, DISC1, ATF4, CRYGC, SUMO1, RBBP4, IFNG, PARN, DSC3, HACE1, ATXN2, PBX1, IL21, KIF3C, TLX2, TERF2IP, ZBTB48, EIF4G2,
EHMT2, PRICKLE2, MME, BRK1, FLT4, NUCLEOLIN, MFGE8, VAV1, MPHOSPH9, HDX, MTG1, CSH2, APC, TRAP1, NME2, SLC12A3, PDIA3, LOC105375355, DHPS, OPRK1, NAV2, EIF5A, GJB2, SDHAF2, IGF2BP1,
MGLL, NFIX, THBS1, FBXO5, HPRT1, IAPP, CDC20, MMP14, USP9X, PKMYT1, MAP3K12, GLS2, ALDH1A1, CC2D1A, CMPK2, WIF1, SRCIN1, GRK2, FLNB, MGMT, SIRT6, XRCC6, TRIM32, HSPB2, EYA2,
CASP3, PRIMA1, WT1, FUBP1, GLB1, JAG1, GCLC, POU4F2, PRUNE2, WARS1, KIT, HSPA8, ASPH, AHSA1, SOCS3, MIA, VRK2, SFRP1, SLC52A2, NFIA, TP53BP2, ARTN, SOX5, APP, ACKR3,
UCP3, PIAS2, PCSK1, MOK, AJAP1, ADH1A, XRN1, HPSE, MSH3, BIN1, OSCP1, RETN, CAV1, CISD2, CALM2, NTRK3, RD3, LYPD5, PRDX2, PSIP1, ATG5, RACK1, PLCB1, QSOX2, FCGR3A,
BBS2, CX3CR1, VCAN, NPFF, ERN1, RAPGEF4, IRS2, TPX2, PDYN, GRAP2, GCNT1, PTCH2, DUSP13B, AGO1, ETS1, TPI1, FCN2, CD82, TRIB3, ENDOU, TGFBR3L, SLC2A1, IRF2, BCS1L, TRPM8,
IL3, MSI1, GYPE, URGCP, MAT1A, EIF2AK2, ALOX12, SCNN1A, TOB1, LIG4, ENO2, GDE1, MB, TBCEL, PRDM2, PTPRC, TMED7-TICAM2, PRICKLE1, SSX2, EPHA2, MYBL2, CD2AP, P2RX3, CD274, PRKCB,
NUCB2, SLC30A3, SHC1, MPZ, ESCO1, SUCLA2, NIF3L1, GLP1R, CIRSR, TWSG1, PCNP, DTNBP1, INSR, TRAT1, SMAD4, HLA-C, EZH2, BMP4, ZNF236, KCNH2, ANXA5, NPY2R, UBB, ANGPT2, PDXP,
SPTBN1, HLA-A, RARG, HSPA4, DLK1, NTRK1, THRA, FAM3B, S100A10, HLA-B, CCL2, NDEL1, RB1, PNPLA6, CIB1, DDI1, IFNA1, RECK, TFE3, ELOC, PDGFRA, NSD1, NPC1, DPYS, ERCC8,
TMSB15A, XK, CEBPD, ZFPM2, PPT1, HTRA2, ADCYAP1R1, SOX2, C9orf72, RITA1, BAZ2A, PPP2R2B, TLK2, CTLA4, RARA, BSG, EEF2K, H4C1, CENPS, GMCL2, OCA2, DTYMK, HMOX1, ADRA2A, GSK3B,
KITLG, SST, PPARGC1A, COASY, LIG3, STAT5B, ASH1L, HES5, SLFN11, RHO, CCNT1, UBE2N, CIC, NQO1, MAPK8, NPTX2, CDKL1, BMP2, SDS, MEIS2, C1QL1, FIG4, CDK2, CD248, ZNF346,
NEDD9, BAD, KCNH4, TLX1, FOSL1, TRPC1, CADM1, BACE1, AVP, FNDC5, FUS, PHB1, PECAM1, IL2RB, BGLAP, IGFBP2, SCN10A, CHN1, CDC6, NEUROG2, F2RL3, CASZ1, MFN2, H4C8, NMNAT2,
IGFBP6, KLK3, TUBB2B, NSF, LRG1, RBM14-RBM4, WDR5, TNFSF10, SREBF2, TACR1, HSPD1, MASTL, NDUFB11, RASSF1, CYP2D6, SEC14L3, GFAP, EBF1, GDAP1, CLPB, LRRC17, PABPC4, PTMA, SKP1, GALNT9,
BPTF, TSPAN31, FGFR2, AHR, ABCG2, DHDDS, WARS2, CHERP, NPFFR2, GH1, WNT3A, GABPA, ETV5, DMBT1, HHAT, IL31RA, ATRAID, AIPL1, L1CAM, NGB, NEFL, FN1, PCNA, HOXB5, PPP1R13L,
LIG1, RAN, CORT, CD8A, TRPM2, RASSF6, ALOX15, XPR1, SERF2, AKT1, DUSP26, VHL, KIF5B, PIWIL4, DHX9, LEP, CYP26B1, ITGA4, ALOX5, S100A1, EDN1, MCAT, LAG3, APAF1, HCN3,
COX8A, SQSTM1, RGS16, MAP2K4, ZNRD2, RSAD2, UBXN11, PTGS2, LMO3, SLC45A1, PTPN22, FGF21, CAMP, BCL2L2-PABPN1, RBP7, IL1A, FGFR3, ADRB2, SCT, MCRS1, LGALS1, DYNLL1, FBXW11, VANGL2, MSH6,
ROR2, SDHC, NKX2-1, PCSK6, BAK1, CD9, AXL, CD276, KRAS, IL22, MGAT5B, NR0B1, GSTZ1, BNIP3, TSC1, SHMT2, SMAD7, UBA7, CCN2, ARID1B, RSRC1, CDKN2A, MYB, HMGB1, DECR1,
MICA, RRP1, DAPK1, NOTCH3, CD40LG, HDAC2, FLOT1, SPARC, NCOR2, B3GAT1, DAXX, HTR1B, GMEB1, APOBEC3B, CPZ, PSMC5, DAP, CRP, SMC2, CMKLR1, SLC6A8, CD1A, G6PD, ROCK1, LDHB,
EFNB2, MBD2, CNN1, RAB8A, DRD2, CDKN2C, IL6, PRDX3, LCMT1, SGK1, E2F1, INSM1, CCL20, CCL5, KIDINS220, BGN, TICAM2, NPAS4, ACHE, EPHB1, MNAT1, CNMD, STK25, TPPP2, CBX8,
HDAC10, ITGA2, ZEB1, TNF, TPPP, SIN3A, CA9, TBPL1, GPC3, RARB, NHLH2, ABCB4, KAT2B, APOA1, CD81, LRP10, DNM2, SLC30A10, CTNNBIP1, TP53, PREP, LGALS3, ASPSCR1, APLP1, JUNB,
PARP3, PCF11, SYP, GSTO1, ARHGAP24, PXN, KIR3DL1, DEPDC5, CD34, KDM4B, SKIL, RASSF5, PAM, H4C9, ALB, PLK4, CHRNA3, AHI1, SLC6A2, NNMT, SNCAIP, ASCL1, ETV4, GATD3, ADRB3,
LMNA, FOXO3, MS4A1, SCG2, BCR, DCTN6, TNFRSF1B, LPAR1, IQGAP1, PARP1, CHD9, FAM107A, CREB1, ALCAM, COL18A1, IL7, KLF9, ARG2, LEF1, FMR1, ARNT2, PARK7, KIF1B, NXF1, ITPR2,
MFAP1, ALK, GRHL1, MYEOV, LOC105371045, SLC6A4, FTO, RIPK1, CREM, CA11, DNAH8, POMGNT1, S1PR2, HCRTR1, AACS, MAD2L1, GLI3, STAT3, WDR26, PPP3R1, C1D, VCAM1, CIP2A, TRPV1, FRMD7,
PTPA, ENDOG, SMR3B, HES2, APEH, RARRES2, NBL1, GPA33, TBC1D9, PLA2G6, VMA22, RHOV, ABCA2, MTOR, ZAR1, WEE1, NRAS, USP24, CXCL8, PNOC, GDF2, TCF3, CLTA, CNTF, GJA1,
ASIC2, CD59, CSNK1E, SCN1A, ZNF423, ATR, CISD1, CYP26A1, ADAMTS13, GABRB3, PPM1D, CLU, NAALADL1, HSD17B6, TAP1, GATA3, RAD52, CA2, PGRMC1, MDK, ACY3, NPPA, NNAT, ERAP2, PRRT2,
RELA, RAB29, LIFR, LEMD2, IRAK1, NUP98, GNB2, EPHB2, RXRB, ALDOC, GRP, CDH5, STAT1, UBQLN1, EIF3I, ST8SIA1, HENMT1, PHF20, ERCC5, IDE, ITIH4, P2RX1, MSX1, SIRT4, AXIN2,
HTR4, ING2, IGFBP3, CACYBP, VGF, QRICH1, TCF7, H4C13, NFIC, MECP2, CX3CL1, HOXB7, CLYBL, CENPS-CORT, AATF, HSPB1, ATF2, MAPT, IL18, UBE4B, FTH1, RNPEP, IRS1, BCO1, OPN4,
CSK, CSF1, FOS, ROR1, NEO1, RGS5, CHKA, PPP1R11, CD177, MAT2A, PSEN1, GRM2, HOXB2, ASPA, XPA, S1PR1, CLCN4, RAB7A, CD86, STIM1, FGF8, LGALS7B, GNAS, CA8, TAC1,
DNAJC10, H4C14, CD46, TRIM16, GUCY2D, DKK3, GRM1, SLC52A1, ABCC1, ITGAV, COMMD3-BMI1, GBA1, CRK, CCR5, NUMBL, IL1B, ADCYAP1, AADAC, CHRDL2, HOXB3, CST3, MCM7, POM121, SPZ1, HSP90AA1,
PRKN, TEK, CCR6, HLA-G, GCLM, XAF1, TAS2R10, CERK, CLMN, IMP3, PRKAA1, PTP4A3, CYTL1, POU5F1, OPRM1, LRSAM1, THPO, TAP2, SEMA3B, TGM2, MAP3K5, KHSRP, SYT1, HDAC6, SLC39A8,
IREB2, TFEB, CMA1, MSRA, GAB2, PINK1, TP53INP1, ECEL1, SEPTIN1, LGMN, NES, MAPK9, AGER, HSPA2, RYR2, SART3, NR1I3, PCMT1, NTN4, FDXR, TSPAN3, PAK5, TIMP2, SYNM, MEIS1,
NRGN, TRIM13, BRAF, RGS4, POMC, TIMP3, NQO2, ATL1, BIK, ZSCAN10, WWC1, YWHAZ, PRB1, TBP, INSRR, HSF1, MFSD12, CTNNBL1, PHGDH, MEGF10, MPST, TMSB10, TAF12, BAP1, LAMTOR1,
MLF1, PACRG, CYBB, RELN, NHLH1, RAB1A, CUL9, SULT1C2, NFE2L1, FHIT, DLGAP1, OGDH, ENPP2, RAF1, MYD88, RAC1, HOXD13, F10, HBEGF, HOXC9, NDUFV2, ACTG1, CSF2, BEX4, DNM1L,
RAD51, MZB1, KRT20, PTPN14, STIM2, CDKN1C, MCHR2, DVL3, GLRX, DCLK1, ACY1, ADAM12, SESN2, PLB1, PRKCA, CASP9, LOC102724250, KMT2A, PNPT1, JUN, CUX1, SPHK1, MAP2K7, PSMD9, N4BP1,
CRISP2, NOL3, WNT1, ERCC6, APOE, FPR1, VIPR1, NDRG1, MOS, ICA1, SLC1A5, NAV1, NR0B2, TMSB4X, AKT2, GEM, XIAP, SLC18A2, EGF, FBXW4, E2F3, KIFBP, PHF6, NPM1, CMYA5,
TYMP, HOXC6, SIGLEC7, PSMD4, ALDH1A3, SH2B1, PANK2, EBI3, CSF3R, IL2, BMP6, DFFB, PLA2G2A, E2F4, HOXB8, TENM2, IL12A, PDGFRB, METAP2, MMP2, DLG4, MTAP, SSX2B, NDN, PTH1R,
HOXB1, ATF1, GADD45B, LGALS4, RENBP, IL6R, TNFSF11, RTN4R, LNPEP, MAG, TIMP1, CSF3, ATF3, TMEM132D, MT3, GLI2, FRS2, NMB, OXA1L, CRKL, CASP4, TFAP2E, ITPR1, CCL18, ERP44,
CHRNA7, SELPLG, PRKDC, ZNF197, PTBP1, SERPINA5, ASIC1, ACIN1, SMN2, HNRNPC, DCN, EBP, LYAR, SDHA, MXI1, SOD1, TYRP1, DNAJC11, ARC, NOVA2, DCDC2, YME1L1, P2RX6, TNIP1, BLK,
MVP, BACH2, CALB1, EGR1, MADD, FOXO1, SORL1, TMEM59, COXFA4L2, IFI27, NOTCH1, CRMP1, CDC25B, SMG1, AURKA, FLT3, HDAC4, GRB10, RASGRF1, LIF, SLC3A2, CFLAR, MDM2, ITPR3, CEND1,
ERBB4, PRPS1, IARS1, ASIC4, EWSR1, EEF2, MET, SELENOS, MARCKSL1, PHOX2A, GADL1, CPQ, IGF1, MIF, WNT5A, HDAC9, SRSF3, TMED7, BCOR, WNT7A, ERBB2, STAU1, MXD1, ARSH, CASP1,
DNLZ, ELAVL2, PRKAB1, NFATC2, SEL1L, STMN4, GLDC, APLN, MAZ, ADAP1, ADIPOQ, PRDX5, CLOCK, ETFA, HEXIM1, LGALS7, B4GALT3, RAB6B, CLN3, PRSS55, RTL1, CDK5R1, TIPE2, CABIN1, PARP2,
NRSN1, LEPR, HIF1A, SNCA, TFAP2B, XAB2, PVALB, BCL11B, HNF4A, TSPO, ZFHX3, TP63, SYN1, RAP2B, NPY5R, CHEK2, SHF, H4C15, ICAM2, HP, MATR3, DCK, NGF, GATA2, KDM5B,
COL5A2, PAK4, UCK2, MCU, NGRN, DUSP2, EGFR, CALM1, CDK7, PFKFB3, NCSTN, LRP1, F3, PRMT1, WAS, TFAP2C, CXCL12, CLEC4D, USP7, MAD1L1, PRL, GRM3, KIR2DS2, GAP43, SLC34A2,
SYNCRIP, FGA, VIPR2, SLC16A1, CYP19A1, SMN1, GJA5, S100B, SUZ12, XCL1, CDKN2D, KRT1, NACC1, PRPF31, ARG1, NR3C1, GLI1, REEP3, VPS35, H4C3, GIGYF1, HPCAL1, ZC3H12A, ASXL3, LDLR,
CHPT1, SOX10, NKAIN2, CDK11B, SOS1, MGST1, IFNB1, WNT3, ATP7A, NTF3, NAGLU, DBH, CDKN3, SMOC1, SIAH1, PENK, ARID3B, HERC2, DCLK3, SNAP25, TLR3, RAB10, DPYSL3, MAT2B, GAL,
FZD1, PIM1, RFX1, SH2D3C, GCH1, DHCR24, TFAP4, STMN2, RASSF7, MEN1, PRKCI, HSPB3, G6PC1, RRP1B, TNFRSF8, KRT6A, CBLIF, PTPN11, AMACR, DAPK2, TRAF2, TPP1, MELK, TAF13, IL11,
SH2D5, B2M, MYOG, SKP2, HSPA9, ADAM23, CHAT, DKK1, CRYZ, CXADR, HOXB9, POU4F1, RAB15, SERPINE2, PTCH1, SSR2, TESC, CAMTA1, ACKR1, PDIA2, FGF13, APBB2, ERVW-1, CAPG, ARF3,
JMJD6, PCLAF, TAF2, CXCL13, ID3, CHM, UVRAG, SLC9A6, TNKS, C5AR1, STAT2, CHD5, NOP53, RBM3, ERRFI1, HCAR3, CES2, PAX3, EIF6, TUBB3, PDLIM5, FZD5, FTMT, NT5C2, CENPE,
PSEN2, TAPBP, VEGFA, ACADM, H4C12, AHCY, RPS6KB1, TARDBP, XPNPEP1, CKAP4, TSC2, TOR2A, PER2, PRPH, TNFRSF10D, SSX4B, CCND2, CAMK2G, TAFAZZIN, HMGA2, PVR, WASHC5, HES1, PIK3R2, HOXA7,
BCAR1, EML4, P2RX2, E2F5, NEFH, NT5C3A, OXT, SLC11A2, PPARG, CHP1, ANXA2, DAPK3, ING1, CDK5, VEGFD, DLD, YAP1, UQCRFS1, KRIT1, CDK1, VIP, SMARCB1, CXCL10, TEAD4, ULK1,
MAGED4, PIP, UBE2I, CRYAB, ADH7, HTR2C, HTT, PHLDA1, BMPR2, PPP1R15A, MAGEA1, MUC1, ACTR1B, HSPA1A, BLM, HCLS1, ENO1, ELK1, CSF1R, ID2, DDX1, TXNDC17, MSC, SOCS1, CSH1,
P2RY2, BECN1, TRPA1, ZNF331, PCDHB1, STMN1, DOT1L, FRYL, STK11, ACVRL1, SPHK2, ZBTB38, TFRC, LGR5, FANCL, ENC1, RALBP1, CTH, NCAN, YBX1, GAPDH, SLC44A1, HTR2A, NPDC1, ARSA,
CXCR4, WWOX, PTK2, PTHLH, RAB1B, NXT1, QPCT, PTPN5, SLC18A1, CTSD, AKR1B1, SCG3, HGS, SLC5A5, TLR4, SOX9, NFE2L2, PTPRD, SLC23A2, ALKAL2, HDAC1, ESRRA, IL18R1, BMAL1, DAB1,
NBPF1, PROM1, TBX2, UTRN, GGNBP2, RAMP1, CDK6, DES, IGF1R, IGFBP4, CRH, SRSF6, BACH1, DUSP6, NTN1, SHC3, TBXA2R, OSBPL1A, CD44, CRABP2, CDKN1B, ARHGEF2, CCR2, PRKAR1A, MPPED2,
RP1, EGLN3, NEGR1, GRM8, LINC02210-CRHR1, SULF2, CTAG1A, MAP1LC3B, CDH2, MAPK14, IL2RA, SAA1, NCKAP1, CUL1, APBB1, S100A12, CEBPA, HSPA1B, HBB, PPARA, PER1, P2RY6, RHOT1, SETD2, SYK,
ZMAT3, NDRG2, EPHA3, TNFAIP1, NAT1, SRC, CRABP1, LYN, VIM, FAM163A, CHMP2B, PNP, TMSB15B, SOD2, GALR2, CTNNA2, CDK11A, GABRB2, RHD, TXNIP, RCAN1, H4C11, PITX3, ATE1, DCC,
ATN1, USP14, CYGB, TERT, BRD4, RAB40B, ECE1, APRT, SLPI, MSH2, MAPK1, ST8SIA4, RAPGEF3, MAGT1, IFNAR1, KCNH8, CDK4, ZBTB17, HNRNPA1, ATXN8, PEG3, CFC1, PGP, CDKL5, PDGFA,
FLT3LG, JUND, MAGED4B, ARSF, PIK3C2B, KCNQ4, MRPL28, HSPE1, P4HB, FOXM1, TPH1, NAMPT, JAK2, SLIT2, MCHR1, CASP8, NPY1R, UBE3B, CHRNA4, TRIM24, QRSL1, CASP2, CDKN1A, RBX1, CD226,
H1-2, TAT, APOD, XBP1, HEY1, FGF6, ASCC1, GRN, STC2, PLA2G1B, TYMS, ITGA5, SEC61B, DDIT3, RAPGEF1, CNBP, MCF2L2, HIC1, PHOX2B, STAB1, ITSN1, CAVIN3, TSPAN8, IQCJ, SEMA6A,
TLE1, RFC1, PIWIL1, MDM4, BCL11A, NELL2, OAZ2, CTCFL, TERF2, LRRN3, MAP2K1, NOS1, HTR1A, GSTP1, GTSE1, TCERG1, EPOR, SPINK1, KDM6B, WLS, CD19, MT-CO2, RRBP1, RAP1B, AGTPBP1,
CHAC1, AKT3, KHDRBS1, NGFR, BAMBI, KIF1A, SLC19A1, IL4, NKX2-2, SGCB, ETV1, F9, PDK1, PLA2G4A, DNAAF4, IL13, MYCL, SERPING1, TPPP3, ITM2B, LGALS3BP, REST, MCTS1, LDHC, ARHGEF18,
MAX, TTR, DNER, IFNA2, TPM3, COMT, NDUFAF2, NRIP1, RNH1, PLXNA2, RPE65, TMED2, PRAF2, KLF6, HLA-E, LMO1, PLAAT4, ERCC4, EPAS1, FOXP2, PTGES, GALNT14, PDIK1L, SLC25A27, LAMC2,
NANS, VDR, RALYL, FFAR1, DENR, TMEM97, KDM3A, NCOA7, IFIH1, IGFBP7, RAP1A, SMARCA4, ALPI, FOSB, EDNRA, F2RL1, MLANA, NBPF14, KLC1, STAT4, SERPINH1, GORASP1, SELP, GFRA2, PIN1,
GSR, CERS1, KLF4, TPCN1, SIX1, P2RX4, PTN, CCM2, OPRL1, NBAS, ROBO2, LMO4, SSX4, BAG3, GADD45A, HNRNPR, GDNF, BBC3, LAP3, PPP3CB, FBXL5, ILK, P2RX7, EFNB3, APTX,
LMAN2, GRB2, TNFRSF9, MYC, ESR2, HDAC11, PTK2B, HK2, ABCB6, MAP1B, ACTN4, FOXD3, TNC, KIR2DL2, BDNF, RORB, RUNX1, CAT, H4C6, HCFC1, TSPYL2, DUSP23, CCL7, ADAM17, TLR2,
TGFB1, SP1, HDAC3, CDH1, SNURF, SMOX, NUP62, ZMYND10, SP3, CDC42, RFC2, PIK3CG, ELP1, HSPA14, BTK, MEMO1, MMUT, SYVN1, RORA, BCL2, FZD6, HDAC8, HSP90B1, HSPB8, SRGAP3,
IL15, BARD1, TGFA, LRRN1, APLP2, DNMT3B, PPP1R12A, TRH, MGAT5, EXTL1, SNCB, KRT19, PTBP2, IL12RB1, AMBRA1, TAS2R16, NFIB, FASLG, H4C2, PABPC1, RABGEF1, PI15, GPC2, USO1, PPP2CA,
CD38, SHBG, UBL5, BRINP1, MAOA, ST8SIA2, MXD3, CNOT1, GATA4, CCNG2, SLC6A3, MICOS10-NBL1, RNF19A, FAS, CCND1, CYP3A4, TRIM59, IL24, ROCK2, LGI1, CHN2, MAPKAPK2, RGS6, MNX1, DCX,
UNC5D, MAP2, CTTNBP2, MAPK3, PEX14, PIK3CD, MAGEA3, PIK3R1, CRBN
